GO term: cellular response to macrophage colony-stimulating factor stimulus
Species: Canis lupus familiaris
Database: Gene Ontology annotations
Description: Any process that results in a change in state or activity of a cell (in terms of movement, secretion, enzyme production, gene expression, etc.) as a result of a macrophage colony-stimulating factor stimulus.
Identifier: GO:0036006
Synonyms: cellular response to M-CSF stimulus; cellular response to macrophage colony-stimulating factor
Parent terms: is a response to macrophage colony-stimulating factor; is a cellular response to cytokine stimulus
Child terms with annotated genes: macrophage colony-stimulating factor signaling pathway (2)
Aspect: biological process
Evidence codes: IEA electronic annotation

Genes annotated directly: involved in, IEA (4):
DCSTAMP, FER, PDE2A, CSF1R

Further genes annotated to more specific terms (1):
- CSF1 (colony stimulating factor 1)
